Organism: Rattus norvegicus
Source: Rat Genome Database disease ontology annotations
Evidence codes: ISO sequence orthology

Genes annotated directly (2):
- Cenpc (centromere protein C): ISO PMID:25220385
- Fbn1 (fibrillin 1): ISO PMID:10395706

Disease: CREST syndrome
A syndrome characterized by calcinosis, Raynaud's phenomeno, esophageal dysmotility, sclerodactyly and telangiectasia.
Identifier: DOID:0060218
Synonyms: Calcinosis, Raynaud's phenomenon, Esophageal dismobility, Sclerodactyly, Telangiectasia Syndrome; Calcinosis Raynaud Phenomenon Sclerodactyly Telangiectasia; CREST syndromes; CRST Syndrome; CRST syndromes
Parent terms: is a Raynaud disease; is a telangiectasis; is a limited scleroderma; is a calcinosis; is a syndrome; is a dyskinesia of esophagus
